Set: hsa-miR-204-5p
Species: Homo sapiens
Database: Harmonizome dataset MiRTarBase microRNA Targets
Link: http://mirtarbase.mbc.nctu.edu.tw/php/detail.php?mirtid=MIRT006460
Set type: microRNA
Association: target gene-microRNA associations from low-throughput or high-throughput microRNA targeting studies
Measurement: association by data aggregation

Genes (71):
- AKAP1 (A-kinase anchoring protein 1)
- ALPL (alkaline phosphatase, biomineralization associated)
- AP1S1 (adaptor related protein complex 1 subunit sigma 1)
- AP1S2 (adaptor related protein complex 1 subunit sigma 2)
- ARHGAP29 (Rho GTPase activating protein 29)
- ATP2B1 (ATPase plasma membrane Ca2+ transporting 1)
- BCL2 (BCL2 apoptosis regulator)
- BCL2L2 (BCL2 like 2)
- BEX2 (brain expressed X-linked 2)
- BIRC2 (baculoviral IAP repeat containing 2)
- BPTF (bromodomain PHD finger transcription factor)
- BRD2 (bromodomain containing 2)
- CCNT2 (cyclin T2)
- CDH2 (cadherin 2)
- CDX2 (caudal type homeobox 2)
- COL5A3 (collagen type V alpha 3 chain)
- CREB5 (cAMP responsive element binding protein 5)
- CSDE1 (cold shock domain containing E1)
- CXCL3 (C-X-C motif chemokine ligand 3)
- CXCL8 (C-X-C motif chemokine ligand 8)
- EDEM1 (ER degradation enhancing alpha-mannosidase like protein 1)
- EFNB2 (ephrin B2)
- ELOVL6 (ELOVL fatty acid elongase 6)
- ENO1 (enolase 1)
- EZR (ezrin)
- FARP1 (FERM, ARH/RhoGEF and pleckstrin domain protein 1)
- FOXC1 (forkhead box C1)
- FZD1 (frizzled class receptor 1)
- GIGYF1 (GRB10 interacting GYF protein 1)
- H4C15 (H4 clustered histone 15)
- HACL1 (2-hydroxyacyl-CoA lyase 1)
- HAS2 (hyaluronan synthase 2)
- HOXA10 (homeobox A10)
- HSP90AA1 (heat shock protein 90 alpha family class A member 1)
- IL11 (interleukin 11)
- IL1B (interleukin 1 beta)
- IL1RAP (interleukin 1 receptor accessory protein)
- IPO7 (importin 7)
- ITGB3 (integrin subunit beta 3)
- JARID2 (jumonji and AT-rich interaction domain containing 2)
- M6PR (mannose-6-phosphate receptor, cation dependent)
- MAP1LC3B (microtubule associated protein 1 light chain 3 beta)
- MAPRE2 (microtubule associated protein RP/EB family member 2)
- MEIS1 (Meis homeobox 1)
- MEIS2 (Meis homeobox 2)
- MYOC (myocilin)
- PLAT (plasminogen activator, tissue type)
- PLAUR (plasminogen activator, urokinase receptor)
- PRKAR1A (protein kinase cAMP-dependent type I regulatory subunit alpha)
- RAB22A (RAB22A, member RAS oncogene family)
- RAB40B (RAB40B, member RAS oncogene family)
- RPL3 (ribosomal protein L3)
- RPLP1 (ribosomal protein lateral stalk subunit P1)
- RUNX2 (RUNX family transcription factor 2)
- SERINC3 (serine incorporator 3)
- SERP1 (stress associated endoplasmic reticulum protein 1)
- SERPINE1 (serpin family E member 1)
- SNAI1 (snail family transcriptional repressor 1)
- SNAI2 (snail family transcriptional repressor 2)
- SOST (sclerostin)
- SOX4 (SRY-box transcription factor 4)
- SPDEF (SAM pointed domain containing ETS transcription factor)
- ST3GAL1 (ST3 beta-galactoside alpha-2,3-sialyltransferase 1)
- TCF12 (transcription factor 12)
- TCF4 (transcription factor 4)
- TGFBR1 (transforming growth factor beta receptor 1)
- TGFBR2 (transforming growth factor beta receptor 2)
- THRB (thyroid hormone receptor beta)
- USP14 (ubiquitin specific peptidase 14)
- UTP14A (UTP14A small subunit processome component)
- WNK3 (WNK lysine deficient protein kinase 3)
